Phenotype: arrested developmental process
Species: Xenopus laevis
Database: Xenbase phenotype annotations
Description: Arrested developmental process.
Identifier: XPO:0103772
Synonyms: developmental process arrest; failed developmental process; failure to complete developmental process; incomplete developmental process

Genes whose perturbation gives this phenotype (1):
- tcf7.S (transcription factor 7 S homeolog): morpholino injection PMID:16291789
